# hsa-miR-1299

Organism: Homo sapiens
Source: Harmonizome dataset TargetScan Predicted Conserved microRNA Targets
Set type: microRNA
Association: target gene-microRNA associations predicted using conserved miRNA seed sequences
Measurement: association by computational motif search

microRNA 1299. microRNAs (miRNAs) are short (20-24 nt) non-coding RNAs that are involved in post-transcriptional regulation of gene expression in multicellular organisms by affecting both the stability and translation of mRNAs. miRNAs are transcribed by RNA polymerase II as part of capped and polyadenylated primary transcripts (pri-miRNAs) that can be either protein-coding or non-coding. The primary transcript is cleaved by the Drosha ribonuclease III enzyme to produce an approximately 70-nt stem-loop precursor miRNA (pre-miRNA), which is further cleaved by the cytoplasmic Dicer ribonuclease to generate the mature miRNA and antisense miRNA star (miRNA*) products. The mature miRNA is incorporated into a RNA-induced silencing complex (RISC), which recognizes target mRNAs through imperfect base pairing with the miRNA and most commonly results in translational inhibition or destabilization of the target mRNA. The RefSeq represents the predicted microRNA stem-loop. [provided by RefSeq, Sep 2009] (NCBI Entrez Gene Database, 100302167)

Genes (587):
MPZ, KIAA1217, TVP23C, POP4, MAP1B, GDPD1, ETS1, GPD1, EYA4, SLC4A9, LRP3, HOXC10, ZYX, PDHA1, HACD1, GPR161, ERCC2, MED17, MIER3, ARG2, STAT3, RYK, DZIP1, PBOV1, TWF1,
RLIM, TMEM196, RNF114, ZNF654, POU2F3, TRIM52, KCNIP4, ETF1, COG5, C1QTNF1, FFAR3, RNF20, MOB1A, UST, LMBRD1, EIF2B1, SEPTIN6, GPATCH8, LHX9, UBTD2, AOPEP, ARHGEF39, CD53, RBM39, BTAF1,
ISCA1, IL2RA, SLITRK2, ZNF365, KLHL12, SCN5A, MEST, MYRIP, MLLT3, FNBP1, ELF3, CFAP210, DIPK2B, IL6ST, BOC, HOXD9, PTCH1, ADAMTS5, ZKSCAN1, OPA1, GTPBP3, ITCH, JUN, CDK6, AGTR2,
AGO2, RNF182, ZNF502, CLDN11, MAPRE2, EDA, TTC28, MBNL2, THAP5, ZC3H4, MXD4, IL17A, NDST3, PROM2, LMO7, SULF1, CENPO, RFFL, SLC30A9, SOX6, TCF20, IPO7, HLA-B, FBXL9P, COPS7B,
G3BP2, VMA12, NETO1, ZFPM2, TRIM39, TAT, KLHL15, LEMD3, SOCS7, SLC2A12, DCAF4, PRDM12, MANSC1, OAF, PRELID3A, KANSL1L, THAP12, TM9SF3, USP38, HTR7, GABRE, LIAT1, PPP1R11, CLCN3, COXFA4,
CNOT2, ZFP90, PKP2, AFF3, SPTSSA, TDRD9, LRRTM3, TFDP2, DLG4, SACK1A, EPHB4, DPP8, TOB2, KRT85, PMEPA1, LZTFL1, TFAP2D, TMEM64, CNTNAP2, TMPPE, NKRF, NDFIP2, ITGA3, TMOD2, DNM3,
UVRAG, PALM2AKAP2, VAMP3, ZFHX3, GMEB1, CTDSPL, NEUROD1, CD34, PRR15L, BICD2, CHCHD3, NPAS2, ZNF395, TTLL5, NDRG1, SMYD5, ANGEL1, ASB7, USP50, CACNA1I, INSIG2, POGK, ARHGAP35, COL4A3, MEIS2,
YAF2, NINJ1, CD40LG, SSH1, RALBP1, ULK2, SPIB, HIPK2, HEG1, EPHA8, BMS1, RASGRP2, RPS6KA2, NIT1, ZNF26, ZSWIM1, POLI, GUCA2A, NUBPL, GAS7, PTCHD1, ZBTB4, CTTNBP2NL, RASL11B, FXR1,
SHB, SLC2A4RG, NAPG, CDC42EP4, SEMA4D, TAPT1, ACVR2A, RTN4R, TMTC1, ARFGEF2, ARL3, KDM6A, CHST8, SH3BGR, ARHGAP28, GCLC, ADIPOR2, MYSM1, C5orf22, TEN1, SLC6A6, SDK2, SNX19, MCC, AP2B1,
CLLU1-AS1, BACH2, GNG12, CEMIP, IKZF4, TRIT1, SOST, UBE2R2, RASA1, GLG1, CEP170, MIMS2, RAP1A, TBL1XR1, MXD1, ZNF260, TNK2, PTBP1, ANKRD45, NUMBL, NEFL, ICE2, RIC3, PSIP1, SMG1,
EGLN3, TMEM151A, DNAJB1, ZMYND11, MMAA, STYX, SOCS2, CELF2, QTMAN, DIP2A, LIF, CBX6, MICAL2, UGGT1, MELTF, ATCAY, BNC2, MIER1, MIPOL1, NPEPPS, CFAP44, CHAMP1, STIM2, PACSIN1, KIF3A,
GPR158, EPB41L2, DNAJA3, PRKCI, RTL5, TTYH2, GCH1, SLC26A9, ZIC1, TMBIM6, SFR1, RASAL1, C1GALT1, PRRC2C, ARF6, SLC38A2, SPRY3, LENG8, KCNJ14, DLGAP2, ZSCAN22, FAM8A1, NR4A2, COPS2, DCK,
AFAP1, SLC30A4, ABHD10, GPM6B, C1orf226, PIM1, TMEM222, KCNA3, NAA25, SMOC1, CSRNP3, GJC1, SHC3, GRK5, AEBP2, LHX6, SSR2, CELF5, CSNK1E, ANKRD28, GRIA2, PTDSS1, INHBE, HDAC8, ESRRG,
NCOA1, RNF41, ETV5, CISD1, RBM18, KDM5C, CILK1, RBM17, C12orf43, MSRB3, NHSL3, EPHA7, PTPRO, SH2B3, TLK1, RALGAPB, TMEM53, ATP1B3, SLC2A1, GPD2, UPF1, DOLPP1, GNG2, TNKS2, GSE1,
NFRKB, SP100, IQSEC1, YOD1, EGFLAM, RPP38-DT, THY1, GJB7, SEC63, U2SURP, CTNND1, UPP2, TMEM231, GGA3, PTGS1, BRD7, VGLL2, DDAH1, TVP23A, CHRNA10, RAD23B, CAPN12, ZNRF1, CPD, SH3BGRL2,
ARHGAP42, ENAH, TSPYL5, NRP2, NOTCH3, GATA4, FHL3, PRKCG, CUX2, TSC22D3, LYST, BTRC, DESI1, FRMD4A, ABHD2, CALM3, CPEB2, B4GALT1, WDR37, NOL6, DDN, SYNCRIP, MARCHF5, ASXL2, EIF1AD,
RNF141, NFATC3, C1orf21, ZNF398, KIF1B, CD28, C1orf115, POU2F2, MTX1, WDR1, CNNM1, NEUROD4, ELAVL1, DDT, MAP4K4, UTY, PRSS23, SNX27, UNC119B, ANTXR1, TOM1L2, SNTB2, KLHL24, KIAA0930, FBXL16,
NPTXR, MARCHF3, PHF21A, SUFU, BBS4, SAP30L, SLC24A4, KLF16, KPNA6, SPRY4, MYO1C, RUNX1, CBX7, SNX21, PCDH19, TP63, EDEM1, LOC100507462, PRRC2B, UBE3B, PPP2R3A, ORC2, USP45, UBE2QL1, TIPE2,
SYT2, TMEM182, LRATD1, PEX5L, MTX3, CHURC1, FOXO3, CGGBP1, RIMS4, TRIM59, PARD3B, RFX2, TNFSF13, NEO1, RIC8A, FAM3A, DNAJC30, CPM, GNAI2, C1orf198, STC2, CARNS1, MEIS1, ZNF275, TOMM40L,
ERBB4, SPEF1, TNFSF12-TNFSF13, TNNI1, SH3RF3, RNF169, TRAF1, DUSP5, CXCL14, STK16, ITGB3, LDLRAD2, SELP, TAFA5, NLN, ARL4C, REEP3, SLC6A17, KDM2A, C21orf91, GARRE1, SLC28A3, MKLN1, GSG1L, RBMS3,
ZNF81, TAOK1, LRP8, THRB, TGFBR3, PDGFRB, PHIP, NCALD, NFAT5, PDPK1, PURB, KMO, SRGAP3, ZMYM2, TANC2, FGD6, DDX3X, CREBZF, HLCS, SELENOI, SEMA6A, SH3TC2, UNC5C, BCLAF1, SYT13,
HNRNPA3, FZD4, SMAD4, STUM, NKD1, APBB2, UBN2, TMF1, POTEM, SYNRG, ZNF24, JADE1, BMPR2, PGR, ZFP14, SLC7A14, MTUS2, PHF19, LPIN2, ONECUT2, SZRD1, STXBP4, RBFOX2, RAB22A, DCP2,
KPNA4, CDON, RICTOR, SYP, DNAL1, PELI2, TMEM63C, ZC3H7B, SLC25A25, TULP4, C6orf89, IGF1R, ADAM12, NIPA1, DIP2B, NR2C2, NUFIP2, KCNA6, AK4, FAM227A, PHC3, NFASC, FRMPD4, ST8SIA2, SHISA7,
STS, KSR2, ATF7, GABBR2, HUNK, CALN1, TMEM120B, FAM168B, TRAF3, CD109, RIMKLA, SLC24A2

Link: http://www.targetscan.org/cgi-bin/targetscan/vert_70/targetscan.cgi?mirg=hsa-miR-1299
